mmu-miR-298-5p
Mus musculus, DIANA-TarBase v9

Targets supported by HITS-CLIP (171):
Trim25, Mgat2, Slc5a3, Cdk12, Kansl1, Ddi2, Ehd1, Rbm14, Daam1, Marf1, Utrn, Itgb1, Rgs2, Jun, Lgals3bp, Dlg1, Srrm2, Rev3l, Nfatc2, Slc2a9, Dennd4b, L1cam, Wapl, Xdh, Cenpt,
Cpeb2, Lmna, Dcp2, mt-Nd1, Lims1, Ifi204, Bltp2, Msl1, Lhfpl2, Arpc2, Ehd4, Klhl21, Dnajc13, Nckap1l, Arid4a, Tbl1xr1, Ncoa3, Cyfip1, Cers2, Alg6, Ints6, Brwd1, Arpc4, Tank, Dhrs3,
Dennd4c, Itm2b, Rgs10, Qrich1, Tsc22d2, Iqgap1, Uso1, Dmtf1, Myh9, Taf5, Niban2, Ppp6r3, Prr14l, Vegfc, Slc12a4, Cbll1, Lyst, Mycbp2, Tfe3, Nav1, Rbm25, Mtss1, Acin1, Son, Xpo5,
Plekhm3, Hspa9, Dtx3l, Rnf213, Fbxw7, Kmt2d, Wee1, Mylip, Mov10, Rchy1, Bdp1, Eif4g1, Atp2b1, Cmip, Ddhd1, Abhd12, Ep400, Usf3, Trpm7, Ssh2, Ccdc88b, Lpxn, B3gnt2, Cct4, Morf4l2,
Tmx1, Parp11, Ncoa1, Tmsb4x, Ankrd28, Gtpbp2, Setd1a, Rangap1, Tpr, Hspa5, Slc31a2, B230219D22Rik, Zfp871, Smg1, Ice1, Txnip, Clic1, Bach2, Eef2, Ccnd1, Myo9b, Oga, Itpr1, Ccr1, Cyrib,
Chd7, Huwe1, Mapk1ip1l, Slc20a1, Cpsf3, Eps15, Tlr9, Stat6, Sgpp1, Ptprc, Mapkap1, Eif4h, Atrx, Cnbp, Kif13b, Rcbtb2, Akap10, Ino80d, Adam15, Ubr4, Cpeb4, Yif1a, Filip1l, Oxr1, Brwd3,
Cox14, Ralgapa2, Gspt1, Vps13b, Rnf11, Zbtb34, Atad2, Ankfy1, Stab1, Tet2, Rbms1, Irf2bp2, Hcfc1, Top1, Dnajb14, Kctd12, Stag2, Ap2b1, Wdr26, Fam91a1, Nvl

Targets supported by qCLASH (24):
Arhgap11a, Brd9, Dazap2, Ddx6, Depdc5, Dhx40, Ep300, Gtf2f1, Gtf3c1, Hsp90ab1, Irs2, Mga, Nagpa, Ndufaf2, Nfe2l1, Pptc7, Prkx, Rnpep, Runx3, Slc7a5, Usp21, Vps13c, Vps13d, Vps53
